Organism: Mus musculus
Source: miEAA, miRPathDB GO Biological process mature

microRNAs (9):
- mmu-miR-511-5p
- mmu-miR-449b
- mmu-miR-582-5p
- mmu-miR-449c-5p
- mmu-miR-23b-3p
- mmu-miR-135b-5p
- mmu-miR-135a-5p
- mmu-miR-23a-3p
- mmu-miR-532-5p

microRNA set: cytokine-mediated signaling pathway
